Gene list: for shizophrenia
Species: Homo sapiens
Database: Enrichr library Enrichr Users Contributed Lists 2020
Set type: gene lists contributed by users
Resource: https://maayanlab.cloud/Enrichr

Genes (87):
ADAMTS1, ALDH1A1, AMFR, ANLN, APOC1, AQP1, ARRDC3, AZGP1, BAG3, CALB1, CARTPT, CD14, CDR1, CFH, CHRDL1, CNDP1, COL24A1, COX7A1, CTXN3, DDX3Y, DUSP6, EPHX4, FKBP5, FOS, FREM3,
GALNTL5, GJA1, GJB6, GPNMB, GPR63, GPX3, GREM1, GSTM1, GSTM3, GSTM5, HBB, HBD, HILPDA, HSD11B1, IL33R, ITGB3BP, LPCAT2, LRRN3, MAPK8IP1, MT-ND6, NECAB1, NEFH, NLRC5, NPAS4, NPTX2,
OLR1, OR2L13, PCDHB14, PEX6, PLA2G4A, PLEKHH1, PRPH2, PTPN20, RAB13, RBP7, RING1, RPS4X, S100A8, SERPINA3, SIRAL2, SLC14A1, SLC17A6, SPCS1, SST, TAC1, TAGLN, TAS2R19, TAS2R20, TAS2R30, TAS2R31,
TAS2R33, TAS2R36, TAS2R43, TAS2R45, TAS2R46, TAS2R50, TDRD9, TENM2, TMPRSS11E, TUBB2B, TYRP1, WIF1
